Organism: Homo sapiens
Source: miEAA, KEGG mature

microRNAs (1500):
hsa-let-7a-2-3p, hsa-let-7a-5p, hsa-let-7b-5p, hsa-let-7c-3p, hsa-let-7c-5p, hsa-let-7d-5p, hsa-let-7e-5p, hsa-let-7f-2-3p, hsa-let-7f-5p, hsa-let-7g-3p, hsa-let-7g-5p, hsa-let-7i-3p, hsa-let-7i-5p, hsa-miR-1-3p, hsa-miR-100-5p, hsa-miR-101-3p, hsa-miR-101-5p, hsa-miR-103a-3p, hsa-miR-105-5p, hsa-miR-106a-3p, hsa-miR-106a-5p, hsa-miR-106b-5p, hsa-miR-107, hsa-miR-10a-3p, hsa-miR-10a-5p,
hsa-miR-10b-3p, hsa-miR-10b-5p, hsa-miR-1178-5p, hsa-miR-1180-3p, hsa-miR-1183, hsa-miR-1184, hsa-miR-1185-1-3p, hsa-miR-1185-2-3p, hsa-miR-1200, hsa-miR-1202, hsa-miR-1204, hsa-miR-1205, hsa-miR-1207-5p, hsa-miR-122-3p, hsa-miR-122-5p, hsa-miR-1224-3p, hsa-miR-1224-5p, hsa-miR-1225-3p, hsa-miR-1226-3p, hsa-miR-1226-5p, hsa-miR-1227-3p, hsa-miR-1228-3p, hsa-miR-1229-3p, hsa-miR-122b-5p, hsa-miR-1233-5p,
hsa-miR-1236-3p, hsa-miR-1236-5p, hsa-miR-1237-5p, hsa-miR-124-3p, hsa-miR-124-5p, hsa-miR-1245a, hsa-miR-1245b-3p, hsa-miR-1247-3p, hsa-miR-1249-3p, hsa-miR-1249-5p, hsa-miR-1250-3p, hsa-miR-1251-3p, hsa-miR-1252-3p, hsa-miR-1252-5p, hsa-miR-1253, hsa-miR-1255a, hsa-miR-1255b-5p, hsa-miR-125a-3p, hsa-miR-125a-5p, hsa-miR-125b-2-3p, hsa-miR-125b-5p, hsa-miR-126-5p, hsa-miR-1260a, hsa-miR-1260b, hsa-miR-1262,
hsa-miR-1265, hsa-miR-1266-5p, hsa-miR-1267, hsa-miR-127-5p, hsa-miR-1270, hsa-miR-1272, hsa-miR-1273c, hsa-miR-1273h-5p, hsa-miR-1275, hsa-miR-1276, hsa-miR-1277-5p, hsa-miR-128-3p, hsa-miR-1281, hsa-miR-1282, hsa-miR-1283, hsa-miR-1285-3p, hsa-miR-1285-5p, hsa-miR-1286, hsa-miR-129-1-3p, hsa-miR-129-2-3p, hsa-miR-129-5p, hsa-miR-1293, hsa-miR-1294, hsa-miR-1295a, hsa-miR-1295b-3p,
hsa-miR-1295b-5p, hsa-miR-1297, hsa-miR-1299, hsa-miR-1301-3p, hsa-miR-1303, hsa-miR-1304-3p, hsa-miR-1304-5p, hsa-miR-1305, hsa-miR-1306-5p, hsa-miR-1307-3p, hsa-miR-130a-3p, hsa-miR-130a-5p, hsa-miR-130b-3p, hsa-miR-130b-5p, hsa-miR-132-3p, hsa-miR-1321, hsa-miR-1322, hsa-miR-1323, hsa-miR-1324, hsa-miR-133a-3p, hsa-miR-133b, hsa-miR-134-5p, hsa-miR-1343-3p, hsa-miR-1343-5p, hsa-miR-135b-5p,
hsa-miR-136-3p, hsa-miR-136-5p, hsa-miR-138-1-3p, hsa-miR-139-3p, hsa-miR-140-3p, hsa-miR-141-5p, hsa-miR-142-3p, hsa-miR-142-5p, hsa-miR-143-3p, hsa-miR-143-5p, hsa-miR-144-3p, hsa-miR-145-5p, hsa-miR-1468-3p, hsa-miR-146a-3p, hsa-miR-146a-5p, hsa-miR-146b-5p, hsa-miR-1470, hsa-miR-147a, hsa-miR-148a-3p, hsa-miR-148a-5p, hsa-miR-148b-3p, hsa-miR-149-3p, hsa-miR-149-5p, hsa-miR-150-5p, hsa-miR-152-3p,
hsa-miR-152-5p, hsa-miR-153-5p, hsa-miR-154-5p, hsa-miR-155-5p, hsa-miR-1587, hsa-miR-15a-5p, hsa-miR-15b-5p, hsa-miR-16-1-3p, hsa-miR-16-2-3p, hsa-miR-16-5p, hsa-miR-17-3p, hsa-miR-17-5p, hsa-miR-181a-2-3p, hsa-miR-181a-5p, hsa-miR-181b-2-3p, hsa-miR-181b-5p, hsa-miR-181c-3p, hsa-miR-181c-5p, hsa-miR-181d-5p, hsa-miR-182-3p, hsa-miR-182-5p, hsa-miR-1827, hsa-miR-183-3p, hsa-miR-183-5p, hsa-miR-185-3p,
hsa-miR-185-5p, hsa-miR-186-3p, hsa-miR-186-5p, hsa-miR-187-5p, hsa-miR-188-3p, hsa-miR-18a-3p, hsa-miR-18a-5p, hsa-miR-18b-5p, hsa-miR-1908-5p, hsa-miR-1909-3p, hsa-miR-190a-3p, hsa-miR-191-3p, hsa-miR-1910-3p, hsa-miR-1910-5p, hsa-miR-1912-3p, hsa-miR-1914-3p, hsa-miR-1915-3p, hsa-miR-192-3p, hsa-miR-192-5p, hsa-miR-193b-3p, hsa-miR-193b-5p, hsa-miR-194-3p, hsa-miR-194-5p, hsa-miR-195-3p, hsa-miR-195-5p,
hsa-miR-196a-3p, hsa-miR-196a-5p, hsa-miR-196b-3p, hsa-miR-196b-5p, hsa-miR-197-3p, hsa-miR-1976, hsa-miR-198, hsa-miR-199a-3p, hsa-miR-199b-3p, hsa-miR-19a-3p, hsa-miR-19b-3p, hsa-miR-200a-3p, hsa-miR-200b-3p, hsa-miR-200c-3p, hsa-miR-202-3p, hsa-miR-203a-3p, hsa-miR-203a-5p, hsa-miR-204-3p, hsa-miR-204-5p, hsa-miR-205-5p, hsa-miR-2053, hsa-miR-2054, hsa-miR-206, hsa-miR-208a-3p, hsa-miR-208b-3p,
hsa-miR-20a-3p, hsa-miR-20a-5p, hsa-miR-20b-3p, hsa-miR-20b-5p, hsa-miR-21-5p, hsa-miR-210-3p, hsa-miR-211-3p, hsa-miR-211-5p, hsa-miR-2110, hsa-miR-2114-3p, hsa-miR-2114-5p, hsa-miR-2115-3p, hsa-miR-2116-3p, hsa-miR-2117, hsa-miR-212-3p, hsa-miR-214-3p, hsa-miR-214-5p, hsa-miR-215-5p, hsa-miR-216a-3p, hsa-miR-216a-5p, hsa-miR-216b-3p, hsa-miR-216b-5p, hsa-miR-218-5p, hsa-miR-219b-3p, hsa-miR-219b-5p,
hsa-miR-22-3p, hsa-miR-22-5p, hsa-miR-221-3p, hsa-miR-221-5p, hsa-miR-222-3p, hsa-miR-222-5p, hsa-miR-223-3p, hsa-miR-224-5p, hsa-miR-2276-5p, hsa-miR-2278, hsa-miR-2355-3p, hsa-miR-2392, hsa-miR-23a-3p, hsa-miR-23a-5p, hsa-miR-23b-3p, hsa-miR-23b-5p, hsa-miR-23c, hsa-miR-24-3p, hsa-miR-2467-3p, hsa-miR-2467-5p, hsa-miR-25-3p, hsa-miR-25-5p, hsa-miR-2681-5p, hsa-miR-26a-1-3p, hsa-miR-26a-2-3p,
hsa-miR-26a-5p, hsa-miR-26b-5p, hsa-miR-27a-3p, hsa-miR-27a-5p, hsa-miR-27b-3p, hsa-miR-28-5p, hsa-miR-296-3p, hsa-miR-296-5p, hsa-miR-297, hsa-miR-298, hsa-miR-299-3p, hsa-miR-299-5p, hsa-miR-29a-3p, hsa-miR-29a-5p, hsa-miR-29b-2-5p, hsa-miR-29b-3p, hsa-miR-29c-3p, hsa-miR-29c-5p, hsa-miR-300, hsa-miR-301a-3p, hsa-miR-301a-5p, hsa-miR-301b-3p, hsa-miR-301b-5p, hsa-miR-302a-3p, hsa-miR-302a-5p,
hsa-miR-302b-3p, hsa-miR-302b-5p, hsa-miR-302c-3p, hsa-miR-302d-3p, hsa-miR-302d-5p, hsa-miR-302e, hsa-miR-302f, hsa-miR-3064-3p, hsa-miR-3065-3p, hsa-miR-3065-5p, hsa-miR-3074-5p, hsa-miR-30a-3p, hsa-miR-30a-5p, hsa-miR-30b-3p, hsa-miR-30b-5p, hsa-miR-30c-1-3p, hsa-miR-30c-2-3p, hsa-miR-30c-5p, hsa-miR-30d-3p, hsa-miR-30d-5p, hsa-miR-30e-3p, hsa-miR-30e-5p, hsa-miR-31-5p, hsa-miR-3116, hsa-miR-3117-3p,
hsa-miR-3117-5p, hsa-miR-3120-3p, hsa-miR-3120-5p, hsa-miR-3121-3p, hsa-miR-3121-5p, hsa-miR-3122, hsa-miR-3123, hsa-miR-3124-5p, hsa-miR-3125, hsa-miR-3126-5p, hsa-miR-3127-3p, hsa-miR-3129-3p, hsa-miR-3129-5p, hsa-miR-3130-3p, hsa-miR-3130-5p, hsa-miR-3133, hsa-miR-3134, hsa-miR-3135b, hsa-miR-3137, hsa-miR-3139, hsa-miR-3140-3p, hsa-miR-3140-5p, hsa-miR-3141, hsa-miR-3144-5p, hsa-miR-3147,
hsa-miR-3148, hsa-miR-3149, hsa-miR-3150a-3p, hsa-miR-3150a-5p, hsa-miR-3150b-3p, hsa-miR-3150b-5p, hsa-miR-3151-5p, hsa-miR-3152-3p, hsa-miR-3152-5p, hsa-miR-3153, hsa-miR-3155a, hsa-miR-3155b, hsa-miR-3156-3p, hsa-miR-3156-5p, hsa-miR-3158-5p, hsa-miR-3159, hsa-miR-3160-3p, hsa-miR-3163, hsa-miR-3164, hsa-miR-3165, hsa-miR-3166, hsa-miR-3169, hsa-miR-3170, hsa-miR-3173-3p, hsa-miR-3175,
hsa-miR-3176, hsa-miR-3177-3p, hsa-miR-3178, hsa-miR-3179, hsa-miR-3180, hsa-miR-3180-3p, hsa-miR-3183, hsa-miR-3184-5p, hsa-miR-3185, hsa-miR-3187-3p, hsa-miR-3187-5p, hsa-miR-3188, hsa-miR-3190-3p, hsa-miR-3190-5p, hsa-miR-3191-3p, hsa-miR-3191-5p, hsa-miR-3192-5p, hsa-miR-3193, hsa-miR-3194-5p, hsa-miR-3196, hsa-miR-3199, hsa-miR-32-3p, hsa-miR-32-5p, hsa-miR-3200-3p, hsa-miR-3202,
hsa-miR-320a-3p, hsa-miR-320b, hsa-miR-320c, hsa-miR-320e, hsa-miR-323a-3p, hsa-miR-323b-3p, hsa-miR-323b-5p, hsa-miR-324-3p, hsa-miR-324-5p, hsa-miR-326, hsa-miR-328-3p, hsa-miR-329-3p, hsa-miR-329-5p, hsa-miR-330-3p, hsa-miR-330-5p, hsa-miR-331-3p, hsa-miR-335-3p, hsa-miR-335-5p, hsa-miR-338-3p, hsa-miR-339-5p, hsa-miR-33a-5p, hsa-miR-33b-5p, hsa-miR-340-3p, hsa-miR-340-5p, hsa-miR-342-3p,
hsa-miR-342-5p, hsa-miR-346, hsa-miR-34a-5p, hsa-miR-34b-3p, hsa-miR-34c-5p, hsa-miR-3529-3p, hsa-miR-3606-3p, hsa-miR-3609, hsa-miR-361-3p, hsa-miR-361-5p, hsa-miR-3610, hsa-miR-3611, hsa-miR-3612, hsa-miR-3613-3p, hsa-miR-3614-3p, hsa-miR-3614-5p, hsa-miR-3615, hsa-miR-3616-5p, hsa-miR-3617-5p, hsa-miR-362-3p, hsa-miR-3620-3p, hsa-miR-3620-5p, hsa-miR-3622a-3p, hsa-miR-3622a-5p, hsa-miR-3622b-3p,
hsa-miR-3622b-5p, hsa-miR-363-3p, hsa-miR-363-5p, hsa-miR-3646, hsa-miR-3650, hsa-miR-3652, hsa-miR-3658, hsa-miR-365a-3p, hsa-miR-365a-5p, hsa-miR-365b-3p, hsa-miR-365b-5p, hsa-miR-3662, hsa-miR-3663-3p, hsa-miR-3663-5p, hsa-miR-3664-3p, hsa-miR-3665, hsa-miR-3666, hsa-miR-3667-5p, hsa-miR-3668, hsa-miR-367-3p, hsa-miR-367-5p, hsa-miR-3670, hsa-miR-3672, hsa-miR-3674, hsa-miR-3675-3p,
hsa-miR-3677-3p, hsa-miR-3678-3p, hsa-miR-3680-3p, hsa-miR-3680-5p, hsa-miR-3681-3p, hsa-miR-3681-5p, hsa-miR-3683, hsa-miR-3686, hsa-miR-3688-3p, hsa-miR-3689a-3p, hsa-miR-3689b-3p, hsa-miR-3689c, hsa-miR-3689d, hsa-miR-369-3p, hsa-miR-3692-3p, hsa-miR-370-3p, hsa-miR-3714, hsa-miR-371a-3p, hsa-miR-371a-5p, hsa-miR-371b-5p, hsa-miR-372-3p, hsa-miR-372-5p, hsa-miR-373-3p, hsa-miR-373-5p, hsa-miR-374a-3p,
hsa-miR-374a-5p, hsa-miR-374b-5p, hsa-miR-374c-5p, hsa-miR-375-3p, hsa-miR-376a-3p, hsa-miR-377-3p, hsa-miR-377-5p, hsa-miR-378a-3p, hsa-miR-378a-5p, hsa-miR-378j, hsa-miR-379-3p, hsa-miR-380-3p, hsa-miR-381-3p, hsa-miR-381-5p, hsa-miR-382-3p, hsa-miR-382-5p, hsa-miR-383-3p, hsa-miR-3910, hsa-miR-3911, hsa-miR-3912-3p, hsa-miR-3913-5p, hsa-miR-3914, hsa-miR-3915, hsa-miR-3916, hsa-miR-3919,
hsa-miR-3920, hsa-miR-3921, hsa-miR-3922-5p, hsa-miR-3924, hsa-miR-3925-5p, hsa-miR-3926, hsa-miR-3927-3p, hsa-miR-3928-3p, hsa-miR-3928-5p, hsa-miR-3929, hsa-miR-3934-5p, hsa-miR-3942-3p, hsa-miR-3942-5p, hsa-miR-3972, hsa-miR-3973, hsa-miR-3974, hsa-miR-3975, hsa-miR-3978, hsa-miR-409-5p, hsa-miR-410-3p, hsa-miR-410-5p, hsa-miR-411-3p, hsa-miR-412-3p, hsa-miR-421, hsa-miR-423-3p,
hsa-miR-423-5p, hsa-miR-424-5p, hsa-miR-425-3p, hsa-miR-4251, hsa-miR-4252, hsa-miR-4253, hsa-miR-4257, hsa-miR-4260, hsa-miR-4262, hsa-miR-4263, hsa-miR-4265, hsa-miR-4266, hsa-miR-4267, hsa-miR-4269, hsa-miR-4270, hsa-miR-4271, hsa-miR-4275, hsa-miR-4276, hsa-miR-4279, hsa-miR-4281, hsa-miR-4282, hsa-miR-4283, hsa-miR-4284, hsa-miR-4286, hsa-miR-4287,
hsa-miR-4289, hsa-miR-429, hsa-miR-4291, hsa-miR-4292, hsa-miR-4293, hsa-miR-4295, hsa-miR-4296, hsa-miR-4301, hsa-miR-4302, hsa-miR-4303, hsa-miR-4305, hsa-miR-4306, hsa-miR-4308, hsa-miR-431-5p, hsa-miR-4311, hsa-miR-4314, hsa-miR-4316, hsa-miR-4317, hsa-miR-432-3p, hsa-miR-432-5p, hsa-miR-4320, hsa-miR-4322, hsa-miR-4323, hsa-miR-4324, hsa-miR-4326,
hsa-miR-4328, hsa-miR-4329, hsa-miR-433-3p, hsa-miR-4418, hsa-miR-4423-3p, hsa-miR-4425, hsa-miR-4426, hsa-miR-4428, hsa-miR-4430, hsa-miR-4432, hsa-miR-4433a-3p, hsa-miR-4433a-5p, hsa-miR-4433b-3p, hsa-miR-4433b-5p, hsa-miR-4434, hsa-miR-4436a, hsa-miR-4436b-3p, hsa-miR-4436b-5p, hsa-miR-4437, hsa-miR-4438, hsa-miR-4441, hsa-miR-4443, hsa-miR-4447, hsa-miR-4448, hsa-miR-4450,
hsa-miR-4451, hsa-miR-4452, hsa-miR-4453, hsa-miR-4455, hsa-miR-4458, hsa-miR-4464, hsa-miR-4465, hsa-miR-4466, hsa-miR-4468, hsa-miR-4469, hsa-miR-4471, hsa-miR-4472, hsa-miR-4473, hsa-miR-4475, hsa-miR-4476, hsa-miR-4477a, hsa-miR-4478, hsa-miR-448, hsa-miR-4480, hsa-miR-4482-3p, hsa-miR-4482-5p, hsa-miR-4483, hsa-miR-4486, hsa-miR-4487, hsa-miR-4488,
hsa-miR-4489, hsa-miR-4491, hsa-miR-4492, hsa-miR-4493, hsa-miR-4495, hsa-miR-4496, hsa-miR-4498, hsa-miR-449a, hsa-miR-449b-5p, hsa-miR-4500, hsa-miR-4502, hsa-miR-4505, hsa-miR-4506, hsa-miR-450a-1-3p, hsa-miR-450a-2-3p, hsa-miR-450a-5p, hsa-miR-450b-5p, hsa-miR-4510, hsa-miR-4511, hsa-miR-4516, hsa-miR-4517, hsa-miR-4518, hsa-miR-451a, hsa-miR-451b, hsa-miR-4520-2-3p,
hsa-miR-4521, hsa-miR-4522, hsa-miR-4523, hsa-miR-4524a-3p, hsa-miR-4524a-5p, hsa-miR-4524b-3p, hsa-miR-4524b-5p, hsa-miR-4525, hsa-miR-4528, hsa-miR-4529-5p, hsa-miR-4530, hsa-miR-4531, hsa-miR-4533, hsa-miR-4534, hsa-miR-4536-5p, hsa-miR-4537, hsa-miR-4538, hsa-miR-4539, hsa-miR-454-3p, hsa-miR-455-3p, hsa-miR-455-5p, hsa-miR-4632-5p, hsa-miR-4635, hsa-miR-4636, hsa-miR-4637,
hsa-miR-4638-5p, hsa-miR-4640-3p, hsa-miR-4640-5p, hsa-miR-4643, hsa-miR-4644, hsa-miR-4645-5p, hsa-miR-4646-5p, hsa-miR-4647, hsa-miR-4649-3p, hsa-miR-4649-5p, hsa-miR-4650-3p, hsa-miR-4651, hsa-miR-4652-3p, hsa-miR-4652-5p, hsa-miR-4653-5p, hsa-miR-4655-5p, hsa-miR-4656, hsa-miR-4657, hsa-miR-4659a-3p, hsa-miR-4659b-3p, hsa-miR-466, hsa-miR-4660, hsa-miR-4662a-3p, hsa-miR-4662b, hsa-miR-4664-5p,
hsa-miR-4665-5p, hsa-miR-4666a-5p, hsa-miR-4667-3p, hsa-miR-4668-3p, hsa-miR-4670-3p, hsa-miR-4670-5p, hsa-miR-4671-3p, hsa-miR-4673, hsa-miR-4674, hsa-miR-4675, hsa-miR-4678, hsa-miR-4680-3p, hsa-miR-4683, hsa-miR-4684-3p, hsa-miR-4684-5p, hsa-miR-4685-3p, hsa-miR-4687-3p, hsa-miR-4688, hsa-miR-4689, hsa-miR-4690-3p, hsa-miR-4693-3p, hsa-miR-4694-3p, hsa-miR-4694-5p, hsa-miR-4695-5p, hsa-miR-4696,
hsa-miR-4697-3p, hsa-miR-4697-5p, hsa-miR-4698, hsa-miR-4699-5p, hsa-miR-4701-3p, hsa-miR-4703-5p, hsa-miR-4704-5p, hsa-miR-4705, hsa-miR-4706, hsa-miR-4708-3p, hsa-miR-4708-5p, hsa-miR-4709-3p, hsa-miR-4710, hsa-miR-4711-3p, hsa-miR-4711-5p, hsa-miR-4713-5p, hsa-miR-4715-3p, hsa-miR-4716-5p, hsa-miR-4719, hsa-miR-4720-3p, hsa-miR-4720-5p, hsa-miR-4722-3p, hsa-miR-4722-5p, hsa-miR-4723-3p, hsa-miR-4723-5p,
hsa-miR-4724-5p, hsa-miR-4725-3p, hsa-miR-4726-3p, hsa-miR-4726-5p, hsa-miR-4727-3p, hsa-miR-4728-5p, hsa-miR-4731-3p, hsa-miR-4731-5p, hsa-miR-4732-5p, hsa-miR-4733-3p, hsa-miR-4733-5p, hsa-miR-4735-3p, hsa-miR-4736, hsa-miR-4738-3p, hsa-miR-4739, hsa-miR-4740-3p, hsa-miR-4741, hsa-miR-4742-3p, hsa-miR-4744, hsa-miR-4746-3p, hsa-miR-4747-3p, hsa-miR-4747-5p, hsa-miR-4748, hsa-miR-4749-5p, hsa-miR-4753-3p,
hsa-miR-4754, hsa-miR-4755-3p, hsa-miR-4755-5p, hsa-miR-4756-3p, hsa-miR-4756-5p, hsa-miR-4759, hsa-miR-4760-5p, hsa-miR-4761-3p, hsa-miR-4761-5p, hsa-miR-4763-3p, hsa-miR-4764-3p, hsa-miR-4765, hsa-miR-4766-5p, hsa-miR-4768-3p, hsa-miR-4768-5p, hsa-miR-4769-3p, hsa-miR-4770, hsa-miR-4771, hsa-miR-4772-3p, hsa-miR-4773, hsa-miR-4774-3p, hsa-miR-4776-3p, hsa-miR-4777-3p, hsa-miR-4778-5p, hsa-miR-4779,
hsa-miR-4782-5p, hsa-miR-4784, hsa-miR-4786-5p, hsa-miR-4789-3p, hsa-miR-4789-5p, hsa-miR-4793-3p, hsa-miR-4793-5p, hsa-miR-4794, hsa-miR-4795-3p, hsa-miR-4795-5p, hsa-miR-4796-3p, hsa-miR-4797-5p, hsa-miR-4799-3p, hsa-miR-4799-5p, hsa-miR-4801, hsa-miR-4802-5p, hsa-miR-4803, hsa-miR-4804-3p, hsa-miR-483-3p, hsa-miR-484, hsa-miR-485-5p, hsa-miR-486-3p, hsa-miR-487b-3p, hsa-miR-488-3p, hsa-miR-488-5p,
hsa-miR-491-5p, hsa-miR-493-3p, hsa-miR-493-5p, hsa-miR-494-5p, hsa-miR-495-5p, hsa-miR-496, hsa-miR-497-3p, hsa-miR-497-5p, hsa-miR-4999-3p, hsa-miR-499a-5p, hsa-miR-5000-3p, hsa-miR-5001-3p, hsa-miR-5001-5p, hsa-miR-5002-5p, hsa-miR-5003-5p, hsa-miR-5004-3p, hsa-miR-5004-5p, hsa-miR-5006-3p, hsa-miR-5006-5p, hsa-miR-5007-5p, hsa-miR-5008-5p, hsa-miR-500a-3p, hsa-miR-500b-3p, hsa-miR-501-5p, hsa-miR-5010-5p,
hsa-miR-5011-5p, hsa-miR-502-5p, hsa-miR-503-5p, hsa-miR-504-3p, hsa-miR-504-5p, hsa-miR-5047, hsa-miR-505-3p, hsa-miR-505-5p, hsa-miR-506-3p, hsa-miR-507, hsa-miR-508-3p, hsa-miR-508-5p, hsa-miR-5087, hsa-miR-5088-5p, hsa-miR-5089-5p, hsa-miR-509-3-5p, hsa-miR-509-3p, hsa-miR-509-5p, hsa-miR-5091, hsa-miR-5093, hsa-miR-510-5p, hsa-miR-511-5p, hsa-miR-512-5p, hsa-miR-513a-3p, hsa-miR-513a-5p,
hsa-miR-513b-3p, hsa-miR-513b-5p, hsa-miR-513c-3p, hsa-miR-513c-5p, hsa-miR-514b-5p, hsa-miR-515-5p, hsa-miR-516a-3p, hsa-miR-516a-5p, hsa-miR-516b-3p, hsa-miR-516b-5p, hsa-miR-517-5p, hsa-miR-5186, hsa-miR-5187-3p, hsa-miR-5189-5p, hsa-miR-518a-5p, hsa-miR-518c-5p, hsa-miR-518d-5p, hsa-miR-518e-5p, hsa-miR-518f-5p, hsa-miR-5192, hsa-miR-5194, hsa-miR-5195-3p, hsa-miR-5196-3p, hsa-miR-5196-5p, hsa-miR-5197-3p,
hsa-miR-519a-3p, hsa-miR-519a-5p, hsa-miR-519b-3p, hsa-miR-519b-5p, hsa-miR-519c-3p, hsa-miR-519c-5p, hsa-miR-519d-3p, hsa-miR-519e-5p, hsa-miR-520a-3p, hsa-miR-520b-3p, hsa-miR-520c-3p, hsa-miR-520c-5p, hsa-miR-520d-3p, hsa-miR-520e-3p, hsa-miR-520f-3p, hsa-miR-520g-3p, hsa-miR-520g-5p, hsa-miR-520h, hsa-miR-522-5p, hsa-miR-523-5p, hsa-miR-524-3p, hsa-miR-525-3p, hsa-miR-526a-5p, hsa-miR-526b-3p, hsa-miR-526b-5p,
hsa-miR-527, hsa-miR-532-3p, hsa-miR-539-3p, hsa-miR-539-5p, hsa-miR-541-3p, hsa-miR-541-5p, hsa-miR-542-3p, hsa-miR-542-5p, hsa-miR-543, hsa-miR-544a, hsa-miR-544b, hsa-miR-545-3p, hsa-miR-548a-3p, hsa-miR-548aa, hsa-miR-548ac, hsa-miR-548ae-3p, hsa-miR-548ah-3p, hsa-miR-548ah-5p, hsa-miR-548aj-3p, hsa-miR-548aj-5p, hsa-miR-548am-3p, hsa-miR-548an, hsa-miR-548ao-5p, hsa-miR-548ap-3p, hsa-miR-548aq-3p,
hsa-miR-548ar-3p, hsa-miR-548at-5p, hsa-miR-548au-3p, hsa-miR-548av-3p, hsa-miR-548av-5p, hsa-miR-548aw, hsa-miR-548ax, hsa-miR-548az-3p, hsa-miR-548az-5p, hsa-miR-548bb-3p, hsa-miR-548c-3p, hsa-miR-548d-3p, hsa-miR-548e-3p, hsa-miR-548e-5p, hsa-miR-548f-3p, hsa-miR-548f-5p, hsa-miR-548g-3p, hsa-miR-548g-5p, hsa-miR-548h-3p, hsa-miR-548j-3p, hsa-miR-548k, hsa-miR-548l, hsa-miR-548n, hsa-miR-548o-3p, hsa-miR-548p,
hsa-miR-548s, hsa-miR-548t-3p, hsa-miR-548t-5p, hsa-miR-548u, hsa-miR-548v, hsa-miR-548x-3p, hsa-miR-548x-5p, hsa-miR-548z, hsa-miR-550b-2-5p, hsa-miR-551b-5p, hsa-miR-552-3p, hsa-miR-555, hsa-miR-556-5p, hsa-miR-557, hsa-miR-5572, hsa-miR-5579-3p, hsa-miR-5579-5p, hsa-miR-558, hsa-miR-5580-5p, hsa-miR-5582-5p, hsa-miR-5583-3p, hsa-miR-5583-5p, hsa-miR-5584-3p, hsa-miR-5584-5p, hsa-miR-5585-5p,
hsa-miR-5586-3p, hsa-miR-5587-5p, hsa-miR-5588-5p, hsa-miR-5589-5p, hsa-miR-5590-5p, hsa-miR-561-5p, hsa-miR-562, hsa-miR-564, hsa-miR-567, hsa-miR-5680, hsa-miR-5681a, hsa-miR-5682, hsa-miR-5685, hsa-miR-569, hsa-miR-5690, hsa-miR-5692a, hsa-miR-5692b, hsa-miR-5692c, hsa-miR-5693, hsa-miR-5694, hsa-miR-5696, hsa-miR-5697, hsa-miR-5698, hsa-miR-570-3p, hsa-miR-5700,
hsa-miR-5702, hsa-miR-5703, hsa-miR-5706, hsa-miR-571, hsa-miR-573, hsa-miR-5739, hsa-miR-574-3p, hsa-miR-574-5p, hsa-miR-576-5p, hsa-miR-577, hsa-miR-578, hsa-miR-5787, hsa-miR-579-3p, hsa-miR-580-3p, hsa-miR-582-5p, hsa-miR-583, hsa-miR-585-5p, hsa-miR-586, hsa-miR-589-3p, hsa-miR-589-5p, hsa-miR-590-3p, hsa-miR-590-5p, hsa-miR-593-3p, hsa-miR-596, hsa-miR-597-3p,
hsa-miR-600, hsa-miR-601, hsa-miR-605-3p, hsa-miR-605-5p, hsa-miR-606, hsa-miR-6070, hsa-miR-6077, hsa-miR-6079, hsa-miR-608, hsa-miR-6082, hsa-miR-6086, hsa-miR-6088, hsa-miR-6089, hsa-miR-609, hsa-miR-612, hsa-miR-6124, hsa-miR-6126, hsa-miR-6127, hsa-miR-6128, hsa-miR-6129, hsa-miR-613, hsa-miR-6130, hsa-miR-6131, hsa-miR-6132, hsa-miR-6133,
hsa-miR-6134, hsa-miR-615-3p, hsa-miR-616-3p, hsa-miR-616-5p, hsa-miR-6165, hsa-miR-619-3p, hsa-miR-620, hsa-miR-621, hsa-miR-623, hsa-miR-624-3p, hsa-miR-625-5p, hsa-miR-626, hsa-miR-627-3p, hsa-miR-627-5p, hsa-miR-628-5p, hsa-miR-630, hsa-miR-634, hsa-miR-636, hsa-miR-637, hsa-miR-640, hsa-miR-641, hsa-miR-642a-5p, hsa-miR-644a, hsa-miR-646, hsa-miR-647,
hsa-miR-648, hsa-miR-649, hsa-miR-6499-3p, hsa-miR-650, hsa-miR-6500-3p, hsa-miR-6501-3p, hsa-miR-6502-3p, hsa-miR-6504-3p, hsa-miR-6507-3p, hsa-miR-6507-5p, hsa-miR-6508-3p, hsa-miR-6509-3p, hsa-miR-651-3p, hsa-miR-651-5p, hsa-miR-6510-3p, hsa-miR-6511a-5p, hsa-miR-6511b-5p, hsa-miR-6512-3p, hsa-miR-6512-5p, hsa-miR-6513-3p, hsa-miR-6513-5p, hsa-miR-6514-3p, hsa-miR-6514-5p, hsa-miR-6515-3p, hsa-miR-6515-5p,
hsa-miR-6516-3p, hsa-miR-6516-5p, hsa-miR-652-3p, hsa-miR-654-5p, hsa-miR-655-3p, hsa-miR-655-5p, hsa-miR-656-3p, hsa-miR-657, hsa-miR-658, hsa-miR-659-3p, hsa-miR-661, hsa-miR-662, hsa-miR-663a, hsa-miR-664a-5p, hsa-miR-664b-3p, hsa-miR-665, hsa-miR-670-3p, hsa-miR-671-5p, hsa-miR-6715b-5p, hsa-miR-6716-3p, hsa-miR-6720-5p, hsa-miR-6721-5p, hsa-miR-6722-3p, hsa-miR-6722-5p, hsa-miR-6727-3p,
hsa-miR-6729-3p, hsa-miR-6729-5p, hsa-miR-6730-5p, hsa-miR-6731-3p, hsa-miR-6731-5p, hsa-miR-6732-3p, hsa-miR-6732-5p, hsa-miR-6733-3p, hsa-miR-6733-5p, hsa-miR-6734-3p, hsa-miR-6734-5p, hsa-miR-6735-5p, hsa-miR-6736-5p, hsa-miR-6737-5p, hsa-miR-6738-3p, hsa-miR-6738-5p, hsa-miR-6739-5p, hsa-miR-6740-3p, hsa-miR-6740-5p, hsa-miR-6741-3p, hsa-miR-6742-3p, hsa-miR-6742-5p, hsa-miR-6743-5p, hsa-miR-6744-5p, hsa-miR-6745,
hsa-miR-6746-3p, hsa-miR-6746-5p, hsa-miR-6747-3p, hsa-miR-6747-5p, hsa-miR-6748-5p, hsa-miR-6749-3p, hsa-miR-675-3p, hsa-miR-675-5p, hsa-miR-6750-5p, hsa-miR-6751-5p, hsa-miR-6752-5p, hsa-miR-6754-5p, hsa-miR-6756-3p, hsa-miR-6756-5p, hsa-miR-6757-5p, hsa-miR-6758-5p, hsa-miR-6759-5p, hsa-miR-676-3p, hsa-miR-6760-5p, hsa-miR-6761-5p, hsa-miR-6762-5p, hsa-miR-6763-5p, hsa-miR-6764-3p, hsa-miR-6764-5p, hsa-miR-6765-3p,
hsa-miR-6766-5p, hsa-miR-6767-5p, hsa-miR-6768-5p, hsa-miR-6769a-5p, hsa-miR-6769b-3p, hsa-miR-6769b-5p, hsa-miR-6770-5p, hsa-miR-6771-3p, hsa-miR-6771-5p, hsa-miR-6772-5p, hsa-miR-6773-3p, hsa-miR-6776-3p, hsa-miR-6776-5p, hsa-miR-6777-3p, hsa-miR-6777-5p, hsa-miR-6778-3p, hsa-miR-6778-5p, hsa-miR-6779-5p, hsa-miR-6780a-5p, hsa-miR-6780b-5p, hsa-miR-6782-5p, hsa-miR-6783-3p, hsa-miR-6783-5p, hsa-miR-6785-5p, hsa-miR-6787-3p,
hsa-miR-6787-5p, hsa-miR-6788-5p, hsa-miR-6790-3p, hsa-miR-6791-3p, hsa-miR-6791-5p, hsa-miR-6793-3p, hsa-miR-6793-5p, hsa-miR-6795-3p, hsa-miR-6795-5p, hsa-miR-6796-5p, hsa-miR-6797-5p, hsa-miR-6798-3p, hsa-miR-6798-5p, hsa-miR-6799-5p, hsa-miR-6800-3p, hsa-miR-6801-5p, hsa-miR-6802-3p, hsa-miR-6803-5p, hsa-miR-6804-5p, hsa-miR-6806-3p, hsa-miR-6807-5p, hsa-miR-6808-5p, hsa-miR-6809-3p, hsa-miR-6809-5p, hsa-miR-6810-5p,
hsa-miR-6811-3p, hsa-miR-6811-5p, hsa-miR-6812-3p, hsa-miR-6812-5p, hsa-miR-6814-5p, hsa-miR-6815-5p, hsa-miR-6816-5p, hsa-miR-6817-3p, hsa-miR-6817-5p, hsa-miR-6818-3p, hsa-miR-6819-3p, hsa-miR-6819-5p, hsa-miR-6820-3p, hsa-miR-6821-3p, hsa-miR-6822-3p, hsa-miR-6822-5p, hsa-miR-6823-3p, hsa-miR-6824-3p, hsa-miR-6825-3p, hsa-miR-6825-5p, hsa-miR-6826-3p, hsa-miR-6826-5p, hsa-miR-6827-3p, hsa-miR-6827-5p, hsa-miR-6828-5p,
hsa-miR-6829-3p, hsa-miR-6829-5p, hsa-miR-6830-5p, hsa-miR-6831-5p, hsa-miR-6832-3p, hsa-miR-6833-3p, hsa-miR-6834-5p, hsa-miR-6835-5p, hsa-miR-6836-3p, hsa-miR-6836-5p, hsa-miR-6838-3p, hsa-miR-6838-5p, hsa-miR-6839-5p, hsa-miR-6840-3p, hsa-miR-6842-3p, hsa-miR-6842-5p, hsa-miR-6843-3p, hsa-miR-6844, hsa-miR-6845-3p, hsa-miR-6845-5p, hsa-miR-6846-3p, hsa-miR-6846-5p, hsa-miR-6847-3p, hsa-miR-6847-5p, hsa-miR-6848-3p,
hsa-miR-6848-5p, hsa-miR-6849-3p, hsa-miR-6849-5p, hsa-miR-6851-3p, hsa-miR-6851-5p, hsa-miR-6852-5p, hsa-miR-6854-3p, hsa-miR-6854-5p, hsa-miR-6855-5p, hsa-miR-6856-3p, hsa-miR-6856-5p, hsa-miR-6857-5p, hsa-miR-6858-5p, hsa-miR-6859-3p, hsa-miR-6859-5p, hsa-miR-6860, hsa-miR-6861-5p, hsa-miR-6862-5p, hsa-miR-6863, hsa-miR-6864-3p, hsa-miR-6865-5p, hsa-miR-6866-5p, hsa-miR-6867-3p, hsa-miR-6867-5p, hsa-miR-6869-5p,
hsa-miR-6870-3p, hsa-miR-6870-5p, hsa-miR-6871-5p, hsa-miR-6872-3p, hsa-miR-6873-3p, hsa-miR-6873-5p, hsa-miR-6875-3p, hsa-miR-6875-5p, hsa-miR-6876-3p, hsa-miR-6876-5p, hsa-miR-6877-3p, hsa-miR-6878-5p, hsa-miR-6879-3p, hsa-miR-6879-5p, hsa-miR-6880-5p, hsa-miR-6881-3p, hsa-miR-6881-5p, hsa-miR-6882-3p, hsa-miR-6882-5p, hsa-miR-6883-5p, hsa-miR-6884-5p, hsa-miR-6885-3p, hsa-miR-6886-3p, hsa-miR-6887-3p, hsa-miR-6887-5p,
hsa-miR-6888-3p, hsa-miR-6889-3p, hsa-miR-6889-5p, hsa-miR-6890-3p, hsa-miR-6891-5p, hsa-miR-6892-3p, hsa-miR-6892-5p, hsa-miR-6893-3p, hsa-miR-6893-5p, hsa-miR-6894-3p, hsa-miR-6894-5p, hsa-miR-6895-3p, hsa-miR-6895-5p, hsa-miR-7-1-3p, hsa-miR-7-2-3p, hsa-miR-7-5p, hsa-miR-708-5p, hsa-miR-7106-5p, hsa-miR-7108-3p, hsa-miR-7109-5p, hsa-miR-7110-5p, hsa-miR-7111-3p, hsa-miR-7111-5p, hsa-miR-7113-3p, hsa-miR-7114-5p,
hsa-miR-7150, hsa-miR-7151-3p, hsa-miR-7153-3p, hsa-miR-7154-3p, hsa-miR-7155-5p, hsa-miR-7156-3p, hsa-miR-7158-3p, hsa-miR-7160-5p, hsa-miR-7161-3p, hsa-miR-7161-5p, hsa-miR-7162-3p, hsa-miR-7162-5p, hsa-miR-744-5p, hsa-miR-759, hsa-miR-760, hsa-miR-762, hsa-miR-764, hsa-miR-765, hsa-miR-766-3p, hsa-miR-766-5p, hsa-miR-767-5p, hsa-miR-769-3p, hsa-miR-769-5p, hsa-miR-7703, hsa-miR-7704,
hsa-miR-7843-3p, hsa-miR-7843-5p, hsa-miR-7844-5p, hsa-miR-7845-5p, hsa-miR-7847-3p, hsa-miR-7851-3p, hsa-miR-7853-5p, hsa-miR-7854-3p, hsa-miR-7855-5p, hsa-miR-7974, hsa-miR-7977, hsa-miR-8052, hsa-miR-8054, hsa-miR-8055, hsa-miR-8057, hsa-miR-8059, hsa-miR-8060, hsa-miR-8061, hsa-miR-8062, hsa-miR-8063, hsa-miR-8064, hsa-miR-8065, hsa-miR-8066, hsa-miR-8068, hsa-miR-8069,
hsa-miR-8073, hsa-miR-8075, hsa-miR-8076, hsa-miR-8077, hsa-miR-8079, hsa-miR-8080, hsa-miR-8082, hsa-miR-8083, hsa-miR-8084, hsa-miR-8085, hsa-miR-8087, hsa-miR-8089, hsa-miR-8485, hsa-miR-873-3p, hsa-miR-873-5p, hsa-miR-875-3p, hsa-miR-877-3p, hsa-miR-877-5p, hsa-miR-885-5p, hsa-miR-887-5p, hsa-miR-889-3p, hsa-miR-890, hsa-miR-891a-3p, hsa-miR-891b, hsa-miR-892c-5p,
hsa-miR-9-3p, hsa-miR-9-5p, hsa-miR-922, hsa-miR-924, hsa-miR-92a-1-5p, hsa-miR-92a-2-5p, hsa-miR-92a-3p, hsa-miR-92b-3p, hsa-miR-93-3p, hsa-miR-93-5p, hsa-miR-935, hsa-miR-936, hsa-miR-937-5p, hsa-miR-938, hsa-miR-939-3p, hsa-miR-939-5p, hsa-miR-940, hsa-miR-942-5p, hsa-miR-95-3p, hsa-miR-95-5p, hsa-miR-9500, hsa-miR-96-5p, hsa-miR-98-5p, hsa-miR-99b-3p, hsa-miR-99b-5p

microRNA set: Phagosome
